Organism: Caenorhabditis elegans
Source: WormEnrichr library GO Biological Process AutoRIF
Set type: genes linked to the term through PubMed papers that mention both

Genes (34):
- acs-2 (Medium-chain acyl-CoA ligase ACSF2, mitochondrial)
- age-1 (Phosphatidylinositol 3-kinase age-1)
- C25G6.3 (AMP-dependent synthetase/ligase domain-containing protein)
- casy-1 (Calsyntenin C-terminal domain-containing protein;Secreted calsyntenin-1)
- cka-2 (Choline kinase A2)
- col-121 (Nematode cuticle collagen N-terminal domain-containing protein)
- daf-12 (Nuclear hormone receptor HR3;Nuclear hormone receptor family member daf-12)
- daf-16 (Forkhead box protein O)
- daf-2 (Insulin-like receptor subunit beta;Protein kinase domain-containing protein;receptor protein-tyrosine kinase)
- daf-3 (Smad protein daf-3)
- daf-5 (Ski protein homolog)
- daf-9 (3-ketosteroid oxygenase;Cytochrome P450)
- dcar-1 (G-protein coupled receptors family 1 profile domain-containing protein)
- dop-3 (Dopamine receptor 3)
- dpy-10 (Cuticle collagen dpy-10)
- dpy-2 (Cuticle collagen dpy-2)
- dpy-7 (Cuticle collagen dpy-7)
- egl-3 (Neuroendocrine convertase 2)
- fsn-1 (F-box/SPRY domain-containing protein 1)
- glp-1 (glp-1/Notch intracellular domain)
- glr-1 (Glutamate receptor 1)
- glr-2 (Glutamate receptor 2)
- gpd-3 (Glyceraldehyde-3-phosphate dehydrogenase 3)
- hsf-1 (Heat shock transcription factor hsf-1)
- icl-1 (Malate synthase)
- lis-1 (Lissencephaly-1 homolog)
- nhr-49 (NR LBD domain-containing protein;Nuclear hormone receptor family member nhr-49)
- nmr-1 (LITAF domain-containing protein)
- pgp-3 (Multidrug resistance protein pgp-3)
- snb-1 (Synaptobrevin-1)
- ttx-3 (LIM/homeobox protein ttx-3)
- unc-104 (Kinesin-like protein unc-104)
- unc-130 (Forkhead box protein unc-130)
- ykt-6 (synaptobrevin family protein)

Gene set: cellular response to acid chemical (GO:0071229)
